hydranencephaly
Homo sapiens, Rat Genome Database disease ontology annotations

A congenital condition where the greater portions of the cerebral hemispheres and CORPUS STRIATUM are replaced by CSF and glial tissue. The meninges and the skull are well formed, which is consistent with earlier normal embryogenesis of the telencephalon. Bilateral occlusions of the internal carotid arteries in utero is a potential mechanism. Clinical features include intact brainstem reflexes without evidence of higher cortical activity. (Menkes, Textbook of Child Neurology, 5th ed, p307)

Identifier: DOID:4626
Synonyms: Cerebral Hemispheres, Absence, Congenital; Congenital Absence of Cerebral Hemispheres; Hemihydranencephaly; Hydranencephaly with Proliferative Vasculopathy
Parent terms: is a anencephaly
Child terms with annotated genes: multinucleated neurons, anhydramnios, renal dysplasia, cerebellar hypoplasia and hydranencephaly (1); proliferative vasculopathy and hydranencephaly-hydrocephaly syndrome (1); Microhydranencephaly (1)
Evidence codes: IAGP association of genotype and phenotype

Genes annotated directly (1):
- WDR81 (WD repeat domain 81): IAGP from ClinVar PMID:25741868

Further genes annotated to more specific terms (3):
CEP55, FLVCR2, NDE1
